Organism: Homo sapiens
Source: Enrichr
Each entry lists genes read from a pathway figure of a published paper.

FH, PCCB, PCCA, MAL, PDHB, FLNB (PMC5257007 F3)
RHEB, VHL, PTEN, TSC2, TSC1, PDK1 (PMC8005589 F1)
AR, CDK6, CDK4, TSC2, MTOR, EGFR (PMC6050811 F1)
MMP2, TRAF3IP2, MAK, TIMP3, TNF, RECK (PMC7493965 F10)
EGLN1, TF, TRF, TFR2, SDHB, HIF1A (PMC7443979 F6)
NLRP3, HMGB1, MMP9, S100A9, S100A8 (PMC7368652 F2)
SOCS3, TSG101, BAG3, NEDD4, WWP1, ISG15 (PMC6357148 F2)
MAVS, G3BP1, NFATC4, LRP6, RAC1, RIGI, CDC42, RUNX2 (PMC5971440 F15)
RHEB, MLST8, TSC2, TSC1, RICTOR, DEPTOR, MTOR, SGK1 (PMC7762844 F1)
LRP1, HMGCR, NPC1, DHCR24, DHCR7 (PMC4383754 F1)
CPT1B, STAT3, MAK, IL6R, LIF, LIFR, HIC1 (PMC7048131 F5)
UCK2, UCK1, CAD, UPRT, UMPS, CDA (PMC7690341 F1)
GSK3B, SHH, MYC, INSM1, ASCL1 (PMC6677617 F4)
ZEB1, CDK4, MAK, BCL2, SIK2, EIF4G2 (PMC7564391 F5)
SHH, SMO, SUFU, PTCH1, GLI1 (PMC7140443 F4)
MYD88, IRAK2, TRAF6, IRAK1, TIRAP, IRAK4, TAB1 (PMC6773509 F2)
FZD4, APC, WNT3A, WNT5A, LRP6, FLNA, LRP5, ROR2 (PMC7821221 F1)
EPCAM, APC, WIF1, ELL, TERT, LRP6, LRP5, MSC (PMC6894473 F1)
MOS, WEE1, CDK1, MYT1, ARPP19, CAMP (PMC7290932 F1)
ASS1, ARG1, CPS1, ARG2, ASL, OTC (PMC6912721 F6)
GSK3B, APC, WNT3A, LRP6, LRP5, DRD2 (PMC6856370 F9)
TLR2, IL6R, RORC, TLR4, FOXP3 (PMC7320879 F1)
HSPG2, ANXA2, PDGFB, TNF, FSTL3, MMP9 (PMC3823597 F7)
TGFB1, SMAD4, MAK, CD47, CD36, CCN2 (PMC7306092 F3)
TLR2, TRPA1, KLK5, TRPV1, FGF2 (PMC5020118 F1)
BAD, BDNF, GRB2, PDK1, MTOR (PMC4716054 F1)
APC, IRS1, LRP6, LRP5, PLIN2 (PMC4972972 F1)
LATS2, LATS1, XBP1, MST1, NLRP3, MSC (PMC6819196 F8)
GHR, BNIP3L, MAK, BNIP3, IGF1, IGF1R, CS (PMC7349719 F2)
SFRP4, GSK3B, APC, LRP6, LRP5, DKK2 (PMC7172007 F1)
MYD88, LBP, TIRAP, CD14, TLR4 (PMC7829660 F3)
MAVS, RHEB, TBK1, TFG, IRF3, CHAD, TRAF3, MTOR (PMC7790228 F11)
GSDME, GSDMD, NLRP3, RAC1, HMGB1 (PMC7893032 F2)
SMAD3, UNK, SMAD2, TF, SMAD4, TRF, SMAD7, MTOR (PMC7825147 F1)
GALT, CD4, STAT1, LPL, MAK (PMC7190945 F2)
SDS, SMS-PS, NOS3, TDO2, ASL, SMS (PMC7563518 F1)
ACE2, IL33, IL1B, MPL, TNF (PMC7801189 F2)
BMP4, SMAD2, BMPR2, BMP2, SMAD4, SMAD1 (PMC4149816 F1)
ABCA1, FAS, ABCG1, CD36, HIF1A, HK2 (PMC6910162 F1)
RELA, CD40, LTBR, PLP2, PTEN, NLK, NDRG2, RELB (PMC7780046 F3)

Collection: PFOCR Pathways 2023
